Relations of Homo sapiens TFE3 in MSigDB transcription factor motif sets, through Pathway Commons

TFE3 has its expression controlled by ATF1; ATF6; BACH1; BACH2; CEBPA; CEBPB; CEBPD; EGR1; ELF1; ETS1; ETS2; ETV7; GABPA; GABPB2; JUN; MAZ; REL; RELA; SP1; SP3; SPI1; SRF.